GO term: sialic acid:proton symporter activity
Species: Rattus norvegicus
Database: Gene Ontology annotations
Description: Enables the transfer of a solute or solutes from one side of a membrane to the other according to the reaction: sialate(out) + H+(out) = sialate(in) + H+(in).
Identifier: GO:0015538
Synonyms: sialic acid:hydrogen symporter activity
Parent terms: is a sialic acid transmembrane transporter activity; is a solute:proton symporter activity
Aspect: molecular function
Evidence codes: EXP inferred from experiment; IEA electronic annotation; ISO sequence orthology

Genes annotated directly (1):
- Slc17a5 (solute carrier family 17 member 5): enables, EXP PMID:15516337; EXP PMID:20424173; IEA; ISO
